Organism: Homo sapiens
Source: Harmonizome
Anatomical structure and cell type biomarker annotations from the HuBMAP ASCT+B tables

CD3D, CD4, CD8A, CXCR6, ITGA1 (Lymph node_CT1_Memory CD4+ T cell)
EDNRA, FREM1, TRHDE (Brain_CT2_Inh L5 SST RPL35AP11)
CBLN2, POU4F1 (Brain_CT2_Splat 375)
CD3E (Fallopian tube_CT1_CD4+ T-cell)
DRD2, EYA2, PENK (Brain_CT2_MSN 216)
CD19, CR2, KRT20, PTGDR2 (Large intestine_CT1_B cell)
PCDH15, SEMA6D (Brain_CT2_Inh L5-6 PVALB ZFPM2-AS1)
ACTA2, ACTG2, DES (Prostate gland_CT1_prostate smooth muscle)
HLA-G, KRT7, MCAM, PLAC8 (Placenta_CT1_interstitial extravillous trophoblast)
KRT7, POU5F1, SOX2 (Placenta_CT1_amnion epithelial cell)
HPSE2, ITPRID1, LGR6 (Brain_CT2_Astro 59)
EOMES, HPSE2, RELN (Brain_CT2_Amex 408)
SLITRK6 (Brain_CT2_Exc L6 FEZF2 PROKR2)
ISL1, LEF1 (Brain_CT2_Splat 412)
CD1C (Liver_CT1_Conventional DC 2)
MEPE, S100Z, TG (Brain_CT2_Amex 161)
MME, SMOC1, TENT5A (Brain_CT2_LRL 315)
ABCC9, KCNJ8, PECAM1 (Heart_CT1_capillary endothelial cell)
DACH1, EBF3, KLHL1, TCF7L2 (Brain_CT2_Splat 366)
CYP19A1, LHX6, NR2F2, ZBTB7C (Brain_CT2_Splat 424)
CD19, CD34, DNTT, MME, RAG1, VPREB1 (Bone marrow_CT2_pro B progenitor)
ATP10A, CCN1, CTXND1 (Brain_CT2_CA13 189)
SULF1 (Brain_CT2_Inh L3 PVALB SAMD13)
CCBE1, POSTN (Brain_CT2_Amex 162)
ACTA2, ADRA2A, MCAM (Ureter_CT2_vascular smooth muscle cell of ureter)
KCNH8, PARD3B, SYT10 (Brain_CT2_Inh L1-2 VIP PTGER3)
PENK (Brain_CT2_MSN 213)
COL5A3 (Brain_CT2_Astro 52)
COL1A2, COL2A1, DCN, MFAP4 (Respiratory system_CT1_tracheobronchial chondrocyte)
CHRNA1, SCART1 (Brain_CT2_DG 200)

Collection: HuBMAP ASCT+B Annotations
